Piebaldism
Homo sapiens, Orphanet rare diseases and associated genes

Piebaldism is a rare congenital pigmentation skin disorder characterized by the presence of hypopigmented and depigmented skin areas (leukoderma) on various parts of the body, preferentially on the forehead, chest, abdomen, upper arms, and lower extremities, that are associated with a white forelock (poliosis), and in some cases with hypopigmented and depigmented eyebrows and eyelashes.

Identifier: ORPHA:2884
Parent terms: is a Genetic hypopigmentation of the skin; is a Hypopigmentation of the skin

Associated genes (2):
- KIT (KIT proto-oncogene, receptor tyrosine kinase): disease-causing germline mutation(s) (loss of function), PMID:22670867 PMID:25199540
- SNAI2 (snail family transcriptional repressor 2): disease-causing germline mutation(s), PMID:12955764 PMID:24443330
